microRNA set: GO0030091 protein repair
Species: Homo sapiens
Database: miEAA, miRWalk GO mature

microRNAs (6):
hsa-miR-106b-3p hsa-miR-124-3p hsa-miR-149-5p hsa-miR-16-5p hsa-miR-192-5p hsa-miR-877-3p
